# retinitis pigmentosa 78

Organism: Mus musculus
Source: Alliance of Genome Resources disease annotations
Evidence codes: IEA electronic annotation

A retinitis pigmentosa characterized by central visual disturbance, visual field defects, and nyctalopia that has material basis in homozygous or compound heterozygous mutation in the ARHGEF18 gene on chromosome 19p13.

Associated genes (1):
- Arhgef18 (Rho/Rac guanine nucleotide exchange factor 18): implicated via orthology, IEA based on ARHGEF18 (Hsa)

Identifier: DOID:0061113
Synonyms: RP78
Parent terms: is a autosomal recessive disease; is a retinitis pigmentosa
